sex differentiation (GO:0007548)
Homo sapiens, miEAA, GO Annotations indirect mature

microRNAs (166):
hsa-let-7a-5p, hsa-miR-101-3p, hsa-miR-1200, hsa-miR-1243, hsa-miR-1247-3p, hsa-miR-1253, hsa-miR-1289, hsa-miR-1305, hsa-miR-142-5p, hsa-miR-144-3p, hsa-miR-148b-3p, hsa-miR-155-5p, hsa-miR-1587, hsa-miR-15a-5p, hsa-miR-15b-5p, hsa-miR-16-5p, hsa-miR-181a-2-3p, hsa-miR-181b-5p, hsa-miR-181d-5p, hsa-miR-190a-5p, hsa-miR-190b-5p, hsa-miR-1913, hsa-miR-192-5p, hsa-miR-195-5p, hsa-miR-1976,
hsa-miR-203a-3p, hsa-miR-203a-5p, hsa-miR-215-5p, hsa-miR-218-1-3p, hsa-miR-2278, hsa-miR-23a-3p, hsa-miR-26b-5p, hsa-miR-3065-5p, hsa-miR-30a-5p, hsa-miR-3146, hsa-miR-3162-3p, hsa-miR-3178, hsa-miR-3180, hsa-miR-3180-3p, hsa-miR-3189-5p, hsa-miR-3196, hsa-miR-3201, hsa-miR-323a-5p, hsa-miR-324-3p, hsa-miR-329-3p, hsa-miR-335-3p, hsa-miR-335-5p, hsa-miR-362-3p, hsa-miR-3620-5p, hsa-miR-3667-3p,
hsa-miR-378g, hsa-miR-3941, hsa-miR-3973, hsa-miR-424-5p, hsa-miR-4270, hsa-miR-4279, hsa-miR-431-5p, hsa-miR-4317, hsa-miR-4324, hsa-miR-4433a-3p, hsa-miR-4436b-5p, hsa-miR-4441, hsa-miR-4442, hsa-miR-4487, hsa-miR-4492, hsa-miR-4498, hsa-miR-4505, hsa-miR-4508, hsa-miR-4635, hsa-miR-4656, hsa-miR-4675, hsa-miR-4691-5p, hsa-miR-4714-3p, hsa-miR-4719, hsa-miR-4722-3p,
hsa-miR-4722-5p, hsa-miR-4731-5p, hsa-miR-4741, hsa-miR-4755-3p, hsa-miR-4758-3p, hsa-miR-4791, hsa-miR-486-3p, hsa-miR-497-5p, hsa-miR-498-5p, hsa-miR-5001-5p, hsa-miR-5006-5p, hsa-miR-505-3p, hsa-miR-5090, hsa-miR-5093, hsa-miR-520g-3p, hsa-miR-520h, hsa-miR-544b, hsa-miR-548a-5p, hsa-miR-548ab, hsa-miR-548ad-5p, hsa-miR-548ae-3p, hsa-miR-548ae-5p, hsa-miR-548ah-3p, hsa-miR-548aj-3p, hsa-miR-548ak,
hsa-miR-548am-3p, hsa-miR-548am-5p, hsa-miR-548ap-5p, hsa-miR-548aq-3p, hsa-miR-548aq-5p, hsa-miR-548ar-5p, hsa-miR-548as-5p, hsa-miR-548au-5p, hsa-miR-548av-5p, hsa-miR-548ay-5p, hsa-miR-548b-5p, hsa-miR-548bb-5p, hsa-miR-548c-3p, hsa-miR-548c-5p, hsa-miR-548d-5p, hsa-miR-548h-5p, hsa-miR-548i, hsa-miR-548j-3p, hsa-miR-548j-5p, hsa-miR-548k, hsa-miR-548l, hsa-miR-548o-5p, hsa-miR-548w, hsa-miR-548x-3p, hsa-miR-548y,
hsa-miR-5580-3p, hsa-miR-559, hsa-miR-5590-3p, hsa-miR-5699-5p, hsa-miR-572, hsa-miR-5787, hsa-miR-580-3p, hsa-miR-603, hsa-miR-607, hsa-miR-646, hsa-miR-6499-3p, hsa-miR-6501-3p, hsa-miR-6509-3p, hsa-miR-654-3p, hsa-miR-660-3p, hsa-miR-664a-3p, hsa-miR-6721-5p, hsa-miR-6727-3p, hsa-miR-6727-5p, hsa-miR-6734-3p, hsa-miR-6747-3p, hsa-miR-6749-3p, hsa-miR-6750-3p, hsa-miR-6754-5p, hsa-miR-6756-3p,
hsa-miR-6770-5p, hsa-miR-6775-5p, hsa-miR-6778-3p, hsa-miR-6791-3p, hsa-miR-6792-3p, hsa-miR-6816-5p, hsa-miR-6829-3p, hsa-miR-6829-5p, hsa-miR-6838-5p, hsa-miR-6849-3p, hsa-miR-7113-5p, hsa-miR-7159-5p, hsa-miR-762, hsa-miR-8054, hsa-miR-8485, hsa-miR-876-3p
